# cardiac muscle tissue morphogenesis

Organism: Mus musculus
Source: miEAA, miRPathDB GO Biological process mature

microRNAs (12):
mmu-miR-135a-5p, mmu-miR-23a-3p, mmu-miR-449a-5p, mmu-miR-34c-5p, mmu-miR-211-5p, mmu-miR-511-5p, mmu-miR-23b-3p, mmu-miR-582-5p, mmu-miR-449c-5p, mmu-miR-532-5p, mmu-miR-449b, mmu-miR-135b-5p
